Organism: Homo sapiens
Source: Harmonizome dataset HMDB Metabolites of Enzymes
Set type: metabolite
Association: protein-metabolite associations by manual literature curation
Measurement: association by literature curation

Genes (34):
- APOA1 (apolipoprotein A1)
- APOA4 (apolipoprotein A4)
- APOA5 (apolipoprotein A5)
- APOB (apolipoprotein B)
- APOC3 (apolipoprotein C3)
- APOE (apolipoprotein E)
- CD36 (CD36 molecule (CD36 blood group))
- CEL (carboxyl ester lipase)
- CES1 (carboxylesterase 1)
- CETP (cholesteryl ester transfer protein)
- CPT1A (carnitine palmitoyltransferase 1A)
- CPT1B (carnitine palmitoyltransferase 1B)
- CPT2 (carnitine palmitoyltransferase 2)
- DGAT1 (diacylglycerol O-acyltransferase 1)
- DGAT2 (diacylglycerol O-acyltransferase 2)
- LIPA (lipase A, lysosomal acid type)
- LIPC (lipase C, hepatic type)
- LIPE (lipase E, hormone sensitive type)
- LIPF (lipase F, gastric type)
- LIPG (lipase G, endothelial type)
- LPL (lipoprotein lipase)
- MGLL (monoglyceride lipase)
- MOGAT1 (monoacylglycerol O-acyltransferase 1)
- MOGAT2 (monoacylglycerol O-acyltransferase 2)
- MOGAT3 (monoacylglycerol O-acyltransferase 3)
- MTTP (microsomal triglyceride transfer protein)
- P4HB (prolyl 4-hydroxylase subunit beta)
- PLB1 (phospholipase B1)
- PNLIP (pancreatic lipase)
- PNLIPRP1 (pancreatic lipase related protein 1)
- PNLIPRP2 (pancreatic lipase related protein 2 (gene/pseudogene))
- PNPLA3 (patatin like domain 3, 1-acylglycerol-3-phosphate O-acyltransferase)
- PNPLA4 (patatin like domain 4, phospholipase and triacylglycerol lipase)
- SLC27A1 (solute carrier family 27 member 1)

Set: TG(18:4(6Z,9Z,12Z,15Z)/22:1(13Z)/20:5(5Z,8Z,11Z,14Z,17Z))
Link: http://www.hmdb.ca/metabolites/HMDB55437
